Phenotype: protein metabolism variant
Species: Caenorhabditis elegans
Database: WormBase phenotype annotations
Description: Animals exhibit variations in any process that involves the maintenance, biosynthesis or accumulation of proteins in the organism compared to control.
Identifier: WBPhenotype:0001644
Parent terms: is a metabolic pathway variant; is a cell homeostasis metabolism variant
Child terms with annotated genes: translation variant (31); protein modification variant (190); unfolded protein accumulation (5); protein degradation variant (194); unfolded protein response variant (89); protein stabilization variant (8); protein transport variant (25); proteasome core activity variant (13); protein turnover variant (5)
Further genes annotated only to more specific terms: 496

Genes whose perturbation gives this phenotype (53):
- epg-5 (Ectopic P granules protein 5): (allele) WBPaper00036384
- K07A12.5 (MBD domain-containing protein;Pre-mRNA-splicing factor SLU7;Pre-mRNA-splicing factor SYF2): (RNAi) WBPaper00024269
- nduf-6 (putative NADH dehydrogenase): (RNAi) WBPaper00024269
- mrpl-47 (Large ribosomal subunit protein uL29m): (RNAi) WBPaper00024269
- npa-1 (Polyprotein allergen nematode domain-containing protein): (allele) WB:WBVar00252106
- W03C9.5 (PTK2): (RNAi) WBPaper00027709
- epg-4 (Ectopic P granules protein 4): (allele) WBPaper00036384
- mrpl-15 (Large ribosomal subunit protein uL15m): (RNAi) WBPaper00024269
- ndub-10 (NADH dehydrogenase): (RNAi) WBPaper00024269
- rab-7 (Ras-related protein Rab-7a): (RNAi) WBPaper00027709
- lin-61 (Protein lin-61): (RNAi) WBPaper00024269
- epg-3 (Ectopic P granules protein 3;Transmembrane protein 49): (allele) WBPaper00036384
- idha-1 (putative isocitrate dehydrogenase): (RNAi) WBPaper00024269
- mrpl-23 (Large ribosomal subunit protein uL23m): (RNAi) WBPaper00024269
- C30H6.9 (Altered inheritance of mitochondria protein 36, mitochondrial): (allele) WBPaper00035985
- rpl-24 (Large ribosomal subunit protein eL24): (RNAi) WBPaper00024269
- mrps-30 (Mitochondrial Ribosomal Protein, Small): (RNAi) WBPaper00024269
- F26E4.14 (ncRNA): (RNAi) WBPaper00024269
- cox-5B (COX5B-domain-containing protein): (RNAi) WBPaper00024269
- cox-7C (Cytochrome c oxidase polypeptide VIIc): (RNAi) WBPaper00024269
- nuo-2 (NADH dehydrogenase): (RNAi) WBPaper00024269
- ech-1.2 (Trifunctional enzyme subunit alpha, mitochondrial): (RNAi) WBPaper00024269
- mrpl-54 (Large ribosomal subunit protein mL54): (RNAi) WBPaper00024269
- cad-1: (allele) WB:WBVar00088055
- ndub-7 (NADH dehydrogenase): (RNAi) WBPaper00024269
- nuo-6 (NADH dehydrogenase): (RNAi) WBPaper00024269
- mrps-27 (Ig-like domain-containing protein): (RNAi) WBPaper00024269
- tin-44 (putative mitochondrial import inner membrane translocase subunit tin-44): (RNAi) WBPaper00024269
- gcsh-2 (Glycine cleavage system H protein): (RNAi) WBPaper00024269
- etfa-1 (putative electron transfer flavoprotein subunit alpha, mitochondrial): (RNAi) WBPaper00024269
- lsy-22 (STI1 domain-containing protein): (RNAi) WBPaper00024269
- oxa-1 (Membrane insertase YidC/Oxa/ALB C-terminal domain-containing protein): (RNAi) WBPaper00024269
- rps-10 (Plectin/eS10 N-terminal domain-containing protein): (RNAi) WBPaper00024269
- atp-1 (ATP synthase subunit alpha, mitochondrial): (RNAi) WBPaper00024269
- rec-1 (uncharacterized protein): (RNAi) WBPaper00024269
- fars-1 (phenylalanine--tRNA ligase): (RNAi) WBPaper00024269
- pif-1 (ATP-dependent DNA helicase;ATP-dependent DNA helicase PIF1): (RNAi) WBPaper00024269
- dnj-21 (Mitochondrial import inner membrane translocase subunit TIM14): (RNAi) WBPaper00024269
- iars-2 (isoleucine--tRNA ligase): (RNAi) WBPaper00024269
- tufm-2 (protein-synthesizing GTPase): (RNAi) WBPaper00024269
- clsp-1 (Claspin): (RNAi) WBPaper00024269
- asg-1 (putative ATP synthase subunit g 1, mitochondrial): (RNAi) WBPaper00024269
- pcm-1 (Protein-L-isoaspartate O-methyltransferase): (allele) WBPaper00039785
- cox-4 (Cytochrome c oxidase subunit 4): (RNAi) WBPaper00024269
- D1007.20 (ncRNA): (RNAi) WBPaper00024269
- haf-1 (HAlF transporter (PGP related)): (allele) WBPaper00035985
- nhr-40 (Nuclear hormone receptor family member nhr-40): (allele) WBPaper00032009
- cyc-1 (Cytochrome c domain-containing protein): (RNAi) WBPaper00024269
- lpd-5 (NADH dehydrogenase): (RNAi) WBPaper00024269
- spg-7 (AFG3-like protein spg-7): (RNAi) WBPaper00024269
- mrps-6 (Small ribosomal subunit protein bS6m): (RNAi) WBPaper00024269
- tfg-1 (Protein tfg-1): (RNAi) WBPaper00032029
- mir-353 (pre-microRNA mir-353): (RNAi) WBPaper00024269
